Set: ntf4
Organism: Homo sapiens
Source: Harmonizome dataset GeneRIF Biological Term Annotations
Set type: biological term
Association: gene-biological term associations from literature-supported statements describing functions of genes
Measurement: association by literature curation
neurotrophin 4. This gene is a member of a family of neurotrophic factors, neurotrophins, that control survival and differentiation of mammalian neurons. The expression of this gene is ubiquitous and less influenced by environmental signals. While knock-outs of other neurotrophins including nerve growth factor, brain-derived neurotrophic factor, and neurotrophin 3 prove lethal during early postnatal development, NTF5-deficient mice only show minor cellular deficits and develop normally to adulthood. [provided by RefSeq, Jul 2008] (NCBI Entrez Gene Database, 4909)

Genes (4):
VAV3, NTRK2, NTF4, VAV2
